HSV encephalitis
Homo sapiens, Human Phenotype Ontology gene annotations

Infection of the brain parenchyma with herpes simplex virus, resulting in inflammation of the brain parenchyma with neurologic dysfunction.

Identifier: HP:0012302
Synonyms: Herpes encephalitis; Herpes simplex encephalitis
Parent terms: is a Viral encephalitis; is a Unusual HSV infection

Genes with this phenotype in their diseases (10):
- HYOU1 (hypoxia up-regulated 1): granulocytopenia with immunoglobulin abnormality (OMIM:233600, 1/1)
- IRF3 (interferon regulatory factor 3): encephalopathy, acute, infection-induced (herpes-specific), susceptibility to, 7 (OMIM:616532, 11/12)
- NCKAP1L (NCK associated protein 1 like): immunodeficiency 72 with autoinflammation (OMIM:618982, 1/5)
- SNORA31 (small nucleolar RNA, H/ACA box 31): encephalopathy, acute, infection-induced (herpes-specific), susceptibility to, 10 (OMIM:619396, 5/5)
- STAT1 (signal transducer and activator of transcription 1): Mendelian susceptibility to mycobacterial diseases due to partial STAT1 deficiency (OMIM:614892); immunodeficiency 31B (OMIM:613796)
- TBK1 (TANK binding kinase 1): encephalopathy, acute, infection-induced (herpes-specific), susceptibility to, 8 (OMIM:617900, 3/3)
- TICAM1 (TIR domain containing adaptor molecule 1): encephalopathy, acute, infection-induced (herpes-specific), susceptibility to, 6 (OMIM:614850, 2/2)
- TLR3 (toll like receptor 3): immunodeficiency 83, susceptibility to viral infections (OMIM:613002, 1/1)
- TRAF3 (TNF receptor associated factor 3): immunodeficiency 132A (OMIM:614849, 1/1)
- UNC93B1 (unc-93B1 regulator of TLR signaling): encephalopathy, acute, infection-induced (herpes-specific), susceptibility to, 1 (OMIM:610551)

Genes in whose patients this phenotype was looked for and not seen (1):
- TBK1 : autoinflammation with arthritis and vasculitis (OMIM:620880, 0/1)
